Organism: Homo sapiens
Source: ChEA3 tissue library, all tissues
Content: genes co-expressed with the factor in samples of this tissue

Co-expressed genes (300):
NFIX, MAP4, ZCCHC24, PADI6, DAAM2, TUBB8B, ZAR1L, MTSS2, RAB11FIP5, TUBB8, NLRP5, CDC42BPB, ZBTB47, BMP15, ZP2, GPR158, ARHGAP35, NACC2, MPRIP, ZP3, NLRP4, LRP1, ZP4, NLRP13, C11orf40,
PCDHGC3, FAM168A, NFIC, NDST1, TUBB8P7, TOM1L2, LPAR1, CTIF, ARHGEF17, NLRP9, GDF9, TUBB8P10, GPR39, SETD7, TRIO, TIMP2, ASTL, NDRG2, TRAM2, KIF1C, THRA, MXRA7, SH3PXD2A, FMN2, BACE1,
DKK3, MTCL2, DDR2, SH2D4A, HIPK2, HDLBP, PABPN1L, PARVA, EVC, ZP1, KCNMA1, MAP1A, TUBB7P, TEAD1, ZBTB4, HTRA1, KANK2, SASH1, LAMB2, NLRP11, ARHGAP21, EHD2, CSRP1, LAMC1, SPTAN1,
ACTL8, ATN1, DNMT1, TEF, COL6A1, CERCAM, LIMA1, PLEKHB1, PHLDB1, KLF9, ZAR1, NFE2L1, BCL2L2, KCNJ10, TPRXL, AQP4, SH3RF3, PDGFRB, ATP1A2, MICAL2, TLE6, ATP2B4, MXRA8, SORT1, GAS6,
FIGLA, SPOCK1, EFEMP2, FGF1, COL12A1, MAPK4, ANKRD52, DLST, MYO1C, CAVIN1, ZNF840P, SPTBN1, FRMD6, ATP2A2, CORO2B, COL16A1, PTPN11, CYTH3, PCDHGB5, AK5, SUPT20HL2, MTMR3, LAMA2, ADGRB2, LYNX1,
SCARA3, FBN1, CCNB3, MRC2, ABCA2, ACCSL, PDE8B, ABL1, ARHGEF12, TUBBP5, ADD1, KPNA7, PKD1, PIP5K1C, RAB5B, HEG1, EIF4E1B, TNS2, CNTNAP1, ZC3H7B, C6orf89, CAMTA2, IRAG1, SAMD4A, GPRC5B,
GPC1, GEMIN5, CD81, VASN, DAB2IP, DYNC1H1, THY1, SLC1A2, LMO7, HCN2, CLIP2, COL6A2, AHCYL1, NFASC, SEPTIN8, PRRX1, MKRN6P, SKI, TMEM184B, JCAD, FAM168B, CD248, AGPAT3, PCDHGA12, NPM2,
MYOF, EXT1, PCDHGC5, EPAS1, RPS6KA2, CLIP3, PROSER1, WFS1, CCDC80, MTURN, TUBB8P4, CTNND2, ARHGEF25, FBLN5, CRIM1, GBF1, MYLK, AFAP1, LTBP2, EPN2, GPR37, COL6A3, RPL35P6, SCRN1, SLC12A4,
ATRN, GNA11, CENPB, LOXL1, ATP9A, RTN4, PLEKHM2, TLN2, ATP1B2, TAOK2, KIF13A, PRKACA, ZFYVE9, SYDE1, DTNA, DNAJB2, AMOTL1, ARNT2, MARCHF4, FN1, PLXNB3, SNX19, PACS2, TBC1D9B, GFAP,
FAM167A, MAPK8IP1, DIP2C, ADGRA2, GALNT15, EPB41L1, ADORA1, SNAP91, SAXO1, ADAMTS2, PRNP, TENT4A, MEGF8, RUSC2, LOX, CD99L2, FSTL1, CLMP, PRUNE2, MRAS, GAPDHP27, NCS1, AKAP11, PTPRM, ITGBL1,
TUBB8P9, DYNLL2, KCNIP3, DOCK1, PINK1, SRRD, SHISA4, FKBP9, SLC25A23, ASPNAT, REC114, CLTC, GNG12, KIRREL1, NIBAN2, NCKAP1, TPPP, SLC25A18, LAMB1, MRGPRF, TWIST2, VEGFC, MAPKBP1, SYNJ2, TPM2,
SYNPO, NLGN2, AFF4, UNC13C, DST, TP53INP2, PTGDS, MYL9, ANGPTL2, NEO1, SEC61A1, LOXL2, POFUT1, TEX2, GNAO1, SCD5, SPTBN4, SSC5D, BMPR2, CRTAP, WEE2, PSD3, FBLN2, B3GNT9, DLG4

Transcription factor: ZHX3 (zinc fingers and homeoboxes 3)
